HOXD9 (human)
Homo sapiens, Enrichr library TRANSFAC and JASPAR PWMs

Set type: genes with a predicted binding motif of a transcription factor near the promoter
Resource: http://jaspar.genereg.net/html/DOWNLOAD/

Genes (1543):
SLC18A2, SH3GL1, CCDC6, OPN4, NDUFA8, CEP44, TNPO3, SEC14L5, HSD17B12, PSMA3, ING3, VRK3, SEC24C, KRABD5, FKBP9, ITGAL, CHRNB3, TTC29, LRTM1, DLGAP1, RUNDC1, PTGS2, UPRT, RGS2, TRAF6,
F2RL2, EEF1E1, OTOR, IFIH1, SMYD3, ERCC6L2, RARS1, CNRIP1, MID1, IL4R, MRO, MAPK10, FGL2, OTOF, MLX, ABI2, SPO11, APRT, BNC2, ZNF283, PARP1, OMG, GORAB, CRMP1, TM2D2,
CD1E, XPO6, DENND3, LY96, DNAH2, MED30, GALM, FGF1, HSCB, ZNF430, SLCO1A2, KRT10-AS1, ABI3BP, GIPC3, CITED2, SHISA2, TSPAN12, ETV6, ID4, KIF9, KCNJ16, CD79A, PLK3, PNLIPRP3, NFATC2,
C8A, SAR1A, RECQL, MFSD8, ITGB3BP, CHRNA2, RNASEK, LRRC37A, UTP20, DYNLT2, CSRP2, CNTN1, PKD2L2, RAPGEFL1, OLR1, AASDH, SLC7A8, GANC, LRRIQ1, ETFBKMT, RTN1, C22orf31, MARCHF9, PTGR2, MYH2,
PDIA3, GGA3, GRWD1, SMARCA4, HAPSTR1, MESD, KLHDC4, CENPF, MISO1, CCDC71L, DOP1B, EEF1B2, MAP3K8, RBL1, PUM2, AFF2, HSFY1, LRP2BP, COMMD4, MICAL1, GSTM1, LTK, MTMR7, SNHG32, TTLL12,
GPR75, LINGO1, TRIR, HLF, CHN2, LILRA5, ARPP21, ALPK1, GAGE1, ESR1, PPP6C, MSANTD3, TBC1D14, PPP2R5E, HADHB, IMPA1, PSG1, HDAC10, TYW3, COX5A, C1QBP, SEC31A, BCL7A, IFT81, VAPB,
BRF2, SLTM, KIF1A, DERL3, SLC38A6, NCOR1, RNF138, SEL1L2, NRG2, CDK4, CATSPERB, PRKACB, CARD18, PSG8, OR10H2, GPX3, PXMP2, GUCY2D, PGK2, COL19A1, DDX47, CKB, CYP7A1, CLEC12B, RGP1,
GPBP1, PCSK1N, DEPDC5, PSG7, EID2, GLUD2, ZSCAN23, CFAP410, PSG11, TCEAL6, SI, HSF2BP, PCBP2, IFT27, MDH1, ASB5, SLC35G3, XPOT, OBI1, NKIRAS1, RANBP2, NKX2-5, NUBP2, PDCD2, MYNN,
KIZ, DSP, TRPC6, COLQ, SHMT1, NT5C1B-RDH14, FUCA1, BCL2L12, UHMK1, NAALADL2, SYBU, AOX1, DMBX1, CA13, NETO2, TSHR, ACSM1, RPTOR, CRYZ, CD24, ABCC1, LEMD2, PHF6, HBG2, SEC63,
GAGE12D, TIPE1, TAF1A, DYRK1A, IFNAR2, C4orf17, TMED7-TICAM2, TUFT1, TAS2R38, ZDBF2, SMARCD3, PRR18, SLC22A6, PTPN21, NKAIN3, TMEM209, RIPK4, HOXB9, VDAC1, CLCA2, OPN1MW, NEDD9, TMPRSS11BNL, NKX2-4, PDF,
TIA1, FBXW12, COXFA4L3, ROPN1L, TFAP2A, DPPA2, NDUFA9, ACVR2A, VWA3B, UPP2, TMEM196, ZNF418, GPATCH2L, MN1, COIL, STX2, DHDDS, LRRC8B, PRKAG2, LIMS1, KICS2, CA10, TAOK2, PXT1, CR1L,
CABYR, FRY, UIMC1, DNAH9, DIO1, LIPT2, AMELY, SNX22, SULT1C2, NELL2, OVGP1, CTXN2, ZDHHC1, TMED10, ZBTB7A, ACTL6A, DHCR24, SPARCL1, ECE2, PCNA, YPEL3, FUS, SLC25A14, STH, BDH1,
FGFR1, CITED1, ZNF691, ZNF37A, ADAM18, FZD6, MRPS24, AP4S1, NT5C3A, RPL21, TSPOAP1, RSPO1, GMEB2, ZNF521, NDUFS4, GET3, PCLAF, OR52L1, MTMR11, SLC15A3, XKRYP7, ABHD17A, OR12D2, SAXO6, FDXR,
DDX24, MRPL15, RFC4, NCF2, KRTAP9-2, ABL2, AHNAK, CDH20, PDPR, AP3M1, FHL3, SELENOS, PPP1R12C, SRA1, ZMYM4, NCKAP1L, REG3G, GAS1, PALLD, COX8C, THEMIS, MR1, ANK2, TNPO2, GASK1A,
ZFP82, SPINK4, TESMIN, MESP1, COPA, ST7, ZNF253, ADAM17, CCDC30, GLYATL2, GABRA1, CDH5, OGFOD1, SUCLA2, DDHD2, ERI1, H2BC13, AGL, NLRP3, DOK4, GINS1, GNA12, ZNF624, EFCAB7, PLCB4,
POLR2B, ITGAV, TXNL4A, DTWD1, DHX35, SLC44A5, DPYD, CATSPERE, CACNG2, VPS4A, CIMIP4, SEL1L, MSTN, ZNF107, CENPS-CORT, FOXJ1, DHX40, SLC12A6, TBX22, MS4A4A, RFTN2, DUSP15, NDFIP1, PRR5L, RLIM,
COPZ1, ZNF75D, IL17C, CACTIN, CEP68, LRRTM4, HSPB1, ZNF711, SPRED2, CAB39L, ZPBP2, WAPL, ANKRD26, METTL1, EXOSC3, ISOC1, GBP4, GOLT1A, CASP4, EIF4E2, CCNYL1, KRTAP2-1, TMC1, SPATA31F1, NDUFA7,
MID2, GFM2, PCLO, ISOC2, TUBE1, SLCO1C1, PDE1C, ZNF189, ITLN1, SCN2A, IFIT3, ISG20, CSRNP3, MRPS27, HMGXB4, JAKMIP2, IL11RA, ADAMTSL1, SCRN1, ASIC5, CHCHD1, MAP7D2, CRYAB, HSPH1, COCH,
ACSBG1, PRPS1, RFPL1, SLX1B, BNIP5, GRB10, YWHAZ, ANO3, CDK2AP1, CEP350, HAO2, DDX46, SMIM15, GAD2, TALDO1, CHCHD6, PSG9, RLIG1, LIN7B, ZNF292, MELK, NKX2-1, CFAP206, SLC1A3, GEM,
OR11H2, RBM42, TSC22D1, CXCR4, ZBTB33, MTERF2, SIDT2, MRPL16, MAVS, BIRC8, C1orf116, PTH, CHODL, SLC25A25, MCEE, OPRM1, HLA-DRB3, SORT1, CRELD2, TMEM260, C10orf67, DUSP12, EPS8, WDR72, MAML1,
MRPS30, FAM50A, PLIN5, CAVIN2, SEPTIN4, GATA3, CD1A, ENTREP1, CCN6, IGIP, POSTN, CDH7, TSEN15, HERC6, SYNJ2BP-COX16, MTRF1L, MYLK3, KRTAP21-3, EPHA3, PPP1R35, NUAK2, POLR2E, RAD51D, GPT2, TMBIM4,
FAN1, ATP5MC1, COX15, KCNIP4, CEACAM8, HPS6, SYNJ2BP, ASPA, MED15, CLTB, PDE1A, FAM110B, NIPSNAP1, CTSS, TNNT3, CASP3, NDST2, ZNF397, SYT1, ECHDC1, SLC24A5, XPO1, FSHB, NUF2, PTPRG,
GTSF1L, GTF2E2, RSL24D1, PSMA1, SLC25A27, ALDH2, SEMA6D, IL37, SLF1, INTS6, CLDN22, TMX4, PKHD1, FH, DHRS12, FAM149A, SGCZ, CFAP141, TNFRSF10B, RUNX1T1, CDK5RAP1, CEP112, ABCA5, TNFAIP8, MSI2,
REEP3, ATIC, UPF3B, SNW1, ACMSD, AKAP11, CALCR, BTN3A2, SPTBN1, TBC1D1, CMTM8, RTL3, TEC, AURKC, OR13A1, GOLGA6D, ZNF398, RPL18, PDC, ZNF511, ZNF343, UTP14A, RARS2, PPA1, TMSB15A,
ANAPC7, ARL6IP6, TADA3, TTC14, CHRNA7, GRM8, ASPM, FMO1, RUSF1, SLC7A13, TSLIG2, PALM, LCE3D, PPP2R3B, SIRT1, SIX1, GOLGA6L10, TMEM207, ERG, ACTR3C, RNF180, SPMIP4, CCZ1B, PPP1R16B, CFAP161,
TCEAL4, STAB2, TMEM134, DGKH, NUFIP1, GOLGA6A, LCE1B, C6orf118, DMAC1, NEFM, COMMD5, SAMD13, TYRP1, ARID1A, TMEM81, GINM1, FAM110D, CREM, YJU2B, INHBC, IFNA5, HIC2, YIPF5, GOLGA6L9, LHFPL1,
EFR3A, LRIG3, CYTL1, PEX19, E2F6, NUDCD1, LRR1, TBC1D28, PHKG1, MTRNR2L5, CDR1, TLL1, AKAP6, CCNH, TFAP2C, DRICH1, PSMA5, CBX5, PABPC1L, DNAH17, RPS4X, MUC7, ZNF433, ZNF816, SAP130,
ZNF519, LEFTY1, SAA1, RBM23, OR7D2, SSR3, PAIP2B, MUC5B, ZNF462, NIF3L1, CCK, DTD2, TAF1C, RHOJ, MYO9A, H2BW2, CALU, NT5C1B, CCNA2, CRLS1, SPACA5, MAGI1, ZNF506, RPS15A, DLG2,
SIGLEC12, ST18, BRS3, KLK12, GOLIM4, SDHC, NOA1, MAK, WARS1, NEURL1B, NR3C1, OAZ3, MACIR, ZNF470, ETNK1, GAS2, OIT3, SH2D5, KCNB2, UBE4B, TOMM7, ERVFRD-1, NREP, DCUN1D1, XBP1,
PGM1, IRX6, PINX1, PIR, DLC1, ATXN2, TSGA10, LURAP1, TMEM107, NRP2, C5orf24, HEG1, MCRS1, BANK1, DEFB106A, ZBTB8A, MEF2C, MYLK, ERCC2, EVI2A, OPN1MW2, CD36, SPATA45, CTBP2, PIGH,
MIPOL1, KIFC1, OR56A1, SBDS, PSD3, AKAP19, OR10A4, MARCHF2, CLSTN1, CREG2, PTPRZ1, ZNF280D, MSX1, ARSL, CLK1, HMGN4, HSFY2, RIMBP2, DLGAP4, PSG6, SYCP3, REL, TRAF5, HCN1, TDRD12,
ATG5, IFNW1, GNB5, GP9, SGMS2, CRIPAK, SRSF8, GAGE8, PRDM7, AKR1A1, RBM4, RACK1, EI24, GSPT1, LHX8, ZNF707, PSMD6, PRIM1, EHD4, CCDC34, NDUFA5, CCDC68, GLIS1, SIDT1, CCDC198,
FAM171A1, PDRG1, POLR1H, TCF4, RB1CC1, KCTD17, KCNJ13, GSTM5, GNG5, SF1, APBA1, CASP10, RPS3, PPARGC1B, COPS7A, KPNA5, TJAP1, TKTL1, EEF2, CNBD1, ALK, PRB2, SNX10, B3GNT2, PKP1,
COA1, IGSF3, AK3, WNT11, RFWD3, ZFC3H1, WWP2, TOX4, JMJD6, RPRM, ATP11C, PHF1, F2RL1, KLHL32, LMAN1, PUS10, ZG16, H3C10, PCDHA4, RBM10, CCNI, PHF3, CDH17, VAMP3, SUB1,
SYT14, UPP1, IL23R, TMEM121B, MYOCD, OR52N5, MS4A13, CLEC7A, BCAP29, GOLGA6B, GLDC, SEMA6A, UBA52, GREM1, PTPN3, VNN2, CIBAR1, PRY, GOLGA6L6, PGBD3, SF3A3, SNRPN, MAPK7, ATP7B, RGPD6,
ENPP2, TRIM47, SLC22A13, CCN5, GOLGA6C, EEF2K, STRN3, CBX1, CCAR2, RPP38, PLRG1, HAX1, CPXM1, INPP4A, CCNA1, PKN2, TCAIM, CAPS2, RADIL, VCL, AKR1B15, DCST1, VGLL1, TUBD1, FAM13C,
ZNF354B, FLRT2, SPATA6, IYD, UBTD1, RBM41, ACCSL, TACO1, ZNF320, GALNT3, TLNRD1, CYB561D1, ART4, CLDN10, LRRC1, LRRC34, EIF4E, NR5A2, SLC30A7, RPL28, SEC14L1, CCDC167, HOXD9, RMND5A, FXYD3,
CLDN15, ALAS2, ABCB5, RAB11B, CELF1, GNG7, RDH5, PLEKHA1, NF1, SSMEM1, NEO1, CRYGS, MARCHF8, ALPK2, NDUFAF7, RGS10, ZSCAN21, CAPRIN1, IDH2, RIOK3, GOT2, UPK3A, MTMR12, APOBEC1, DCAF8L1,
CRKL, ADNP2, MACROD2, KRTAP6-3, OPALIN, NPY5R, TMEM38B, LOC286238, CRYGD, HSPB2, DDI2, LOC100132963, CASP7, TBX5, RAB3GAP1, PSG4, ARSJ, CADPS2, UBA1, DMD, TMEM39A, DTX3, MRPS35, STC1, MYL12B,
TAF1B, LOC649330, A2ML1, SLC22A1, CZIB, ANK1, ZNF829, CIART, USP21, ATP1A1, SMAD3, ODAM, ZNF41, PSG5, SDCBP2, RASSF2, RAD51B, WDFY2, FOXN2, MSRB1, LAMA2, ME1, FKBP8, BORA, ITGB2,
GPR52, TANC1, BMP2, SCAI, ZNF326, IL13RA1, GSTK1, NDUFAF4, FDX2, TAF1, OR52N4, TMT1A, SHOC1, C17orf78, GOLGA7, FMO2, UBL3, WDR20, KIR2DL4, LOC730755, HNRNPD, PTPRC, HOXB3, ZNF480, GLG1,
CCN4, PEG10, OSGEP, PARP9, TARS2, BCL6, CENPP, EHMT2, IPO8, PAF1, CNBP, SNX7, ATP1A4, HNRNPA3, DRC2, REG3A, VPS50, ANXA6, RUFY1, VIRMA, RBM28, POFUT2, CD247, MYL9, DCDC2,
TPO, AQP2, DDX3X, TDRD5, MED27, TDRD1, PRDM2, MED6, GNG11, OSBP, GARS1, ITLN2, BDNF, ATP2B1, XKRY, TMPRSS15, DPEP1, ANPEP, IFI44, ZNF146, FABP6, TMUB1, C16orf46, BMPR2, HACD4,
TGS1, LIN9, CUL4B, SMIM3, SETD6, DUSP19, ACSF2, B4GALT3, PACSIN3, ELF1, GMFB, DEFB104A, HINFP, UBE3A, ENKUR, MRPL24, CD69, CD151, NLRP8, PPP3CA, MRTO4, TRMT6, ENTPD8, MTRNR2L3, MFAP2,
FNBP1L, VASH2, PARP8, LYPLAL1, VTI1B, RBFOX2, ACP5, PTPRK, ZNF282, NPS, FNDC3A, EXOSC1, PIAS2, DCUN1D5, H2AC16, HCFC2, ATP6V0B, CD300E, LY6K, HTATIP2, DYNC2I1, RASSF10, USP6NL, MPZL2, HAO1,
SLC16A5, SAMD7, KLHL15, TAF2, SETD9, SLC7A7, PAM, PLP2, IFNA10, CFHR2, DNAAF19, MGAT4C, ABCE1, ACBD3, TEX44, RCC2, C16orf89, PDP2, ATP12A, PDE4DIP, ALDH3B2, BMPR1B, NUGGC, SPATA7, CCNB1IP1,
FANCM, SDCCAG8, MRPS11, UBE2D1, PCDHB5, ZKSCAN2, PRY2, FKBP1A, MED10, AMY2A, MCF2, SPAG1, RBM17, DNM3, CAPN9, PHOX2B, FAM163A, CANT1, MICU1, ZNF573, SNRPB2, ZBTB18, NET1, C5orf34, USP16,
PIK3C2A, DSG3, DEFB126, PSRC1, MS4A15, KCNJ14, PPHLN1, CUX1, PPP1R1A, C19orf38, UBAC2, PSTPIP2, FAM162B, VWC2L, REPIN1, DCX, CCL26, DHFR2, OTUD6B, SYTL2, EPB41L5, SPAG16, ARL14EP, STK24, SLFN13,
TMEM52B, SULT1A1, IFNB1, ECM2, CEP131, PUF60, SLFN11, AMFR, DBR1, FBXO16, TLCD5, GSTM4, NCAPH, GTPBP10, DPPA4, RFC5, WDR59, GABARAPL1, GABRB3, NXNL2, ADCY6, MB, RBAK-RBAKDN, LAMC2, TRIM49D2,
NPY2R, RPL14, TMEM41A, L1TD1, AKR1C2, ZUP1, FHL2, SARS2, CD101, POLG, PDYN, C1orf122, POLA1, NTRK3, TNFSF11, PIWIL4, RANGRF, DAZL, KCNE1, CSNK2B, NR4A2, CYP2E1, LSR, SPCS2, PHF13,
OCRL, TM7SF3, B3GALT1, ZSCAN9, PLPP5, ZNF25, GNPTAB, AMD1, BRCC3, VWA8, PGCKA1, TRABD2A, MSRA, RFESD, SAMSN1, UXT, SYCP2L, POM121, CHI3L2, GUCY2F, PRMT6, HMGA1, KCNA1, NHS, LRRC37A2,
CAND1, LECT2, U2SURP, THSD4, VEGFD, GRIP1, PLA2G1B, DPH6, IL36RN, STARD3NL, HEMK2, PYCR2, ARV1, ZSCAN26, BOK, EXOC5, SLC9C1, TPM4, ELAVL4, LAMB4, GPRC6A, PRSS12, BRMS1L, KHDRBS2, LRRN3,
CFAP221, AP2S1, ROBO2, HSPG2, RHBDD2, PHOSPHO1, C17orf75, MMP3, CCDC50, FSTL4, DNAH14, EMP2, GMNN, PCNX4, APIP, GRIK2, RGS13, CALHM4, TRAPPC9, RNF145, ORC5, SLC45A3, ABCB1, ST8SIA4, DMAC2,
MYT1, RASAL2, PPP1R2, OPHN1, ZIM2, DGCR2, GLB1L3, DELEC1, YRDC, IFI35, SAMD12, PCF11, STK31, LGR4, H2AC1, RAD51AP2, USP48, RNF139, ZNF814, APOOL, CCDC102B, SLC27A3, F3, FBF1, BCAR1,
CCDC127, LOC644538, RIOK2, PLGLB2, H1-2, KRT40, UTP25, ZNF207, ZNF420, RNF220, GSTCD, CDK16, BHMT2, FAM9A, NDUFB6, KDM5D, NLN, HORMAD2, ULBP2, WDR37, UQCRQ, PLAAT5, FOXD4L1, BCOR, FNDC8,
NOX5, EBPL, RSRC2, POM121C, KRT37, CCDC14, TXNDC9, MTREX, STRC, ACSL5, VEPH1, MARK1, GK2, SHLD2, ANO1, P2RY10, KRTAP22-2, DYNC1LI1, FRMD7, HSF5, FAXDC2, KLRF1, SPART, HEPH, RASSF6,
ATP8A2, NVL, GPR75-ASB3, SORBS1, MEN1, FCRL1, MPV17L, SKP1, SUN1, METTL5, FXYD7, WFDC9, LYNX1, ARRDC3, TCF7L2, SLC35A3, VPS54, TAF11, TIGD6, PLOD2, ASPDH, RC3H2, PPOX, SIK2, SLC30A9,
MMD, DNAJB9, GTF2E1, P2RY12, SNAP29, IRAK1, SMAD6, PLCB1, HSF2, RARA, KCNMB2, CEP120, OTULINL, IARS1, GZMM, RHBDL3, DLG3, ZC4H2, USF2, CD19, PRAMEF3, SNX13, SLC41A3, SENP7, MLLT10,
ATP6V0A1, PRKD2, H2AC13, TMF1, ANP32A, GDPD2, ALOX5AP, KANSL3, YY1AP1, ABHD12B, CAMKK2, UPF3A, NCEH1, SFMBT1, DENND1A, LYG2, ATXN3, CD300LB, HMCES, RPAP3, GLRA1, NDP, SLC39A11, CEP85L, SLU7,
HHLA2, C6, ANP32E, MAGED1, SEMA3E, SLC22A8, JADE1, CCDC180, ERO1B, TBXT, ASF1A, SCML4, PRL, OSGEPL1, CXADR, MVB12A, CXCL10, SMOC2, MLN, SNAP23, MAGEA8, IL17RD, NAPSA, PPP2R3A, OR51Q1,
EPB41L4A, LILRA2, HES1, OSTC, SLC9A4, PIP5K1B, C8B, MTO1, RPL19, AKAP8L, ARHGEF7, OR4A5, LRRC27, PARK7, SHBG, MTUS1, ADGRF4, TRIML1, DAPL1, SLC13A5, RELB, AKAP4, SLC33A1, CHST10, MOCS1,
AP2B1, WDR81, SMIM29, SLC68A1, ZMYND11, SLC6A3, AP5M1, DEFA6, HLA-DOB, DNHD1, C2CD4D, NABP1, RNF13, PIK3R1, CLDND1, TRAK1, PMP22, POU2F2
